UPF3B
Homo sapiens, miEAA, NPInter mature

microRNAs (31):
- hsa-miR-874-3p
- hsa-miR-548x-3p
- hsa-miR-10b-3p
- hsa-miR-548a-3p
- hsa-miR-514a-3p
- hsa-miR-3065-3p
- hsa-miR-26a-2-3p
- hsa-miR-3160-3p
- hsa-miR-106b-3p
- hsa-miR-145-3p
- hsa-miR-634
- hsa-miR-211-5p
- hsa-miR-383-5p
- hsa-miR-500a-3p
- hsa-miR-545-3p
- hsa-miR-26a-1-3p
- hsa-miR-4287
- hsa-miR-204-5p
- hsa-miR-630
- hsa-miR-548f-3p
- hsa-miR-514b-3p
- hsa-miR-506-3p
- hsa-miR-548c-3p
- hsa-miR-548e-3p
- hsa-miR-935
- hsa-miR-1226-3p
- hsa-miR-124-3p
- hsa-miR-196a-3p
- hsa-miR-17-3p
- hsa-miR-576-3p
- hsa-miR-518c-3p
